Gene set: TRIM36
Species: Homo sapiens
Database: Harmonizome dataset Pathway Commons Protein-Protein Interactions
Description: tripartite motif containing 36. The protein encoded by this gene is a member of the tripartite motif (TRIM) family. The TRIM motif includes three zinc-binding domains, a RING, a B-box type 1 and a B-box type 2, and a coiled-coil region. Multiple alternatively spliced transcript variants that encode different protein isoforms have been described for this gene. [provided by RefSeq, Jul 2008] (NCBI Entrez Gene Database, 55521)
Link: http://www.ncbi.nlm.nih.gov/gene/55521
Set type: interacting protein
Association: protein-protein associations from low-throughput or high-throughput protein-protein interaction data
Measurement: association by data aggregation

Genes (8):
UBE2D2, UBC, HSP90AA1, CENPH, TFDP1, UBE2H, HSP90AB1, E2F1
